# RBM34

Organism: Homo sapiens
Source: Enrichr library BioPlex 2017
Set type: proteins that physically interact with the named protein or belong to its complex
Resource: http://bioplex.hms.harvard.edu/

Genes (107):
- BRIX1 (biogenesis of ribosomes BRX1)
- CCDC137 (coiled-coil domain containing 137)
- CCDC59 (coiled-coil domain containing 59)
- CEBPZ (CCAAT enhancer binding protein zeta)
- CENPC (centromere protein C)
- CENPI (centromere protein I)
- CENPU (centromere protein U)
- CNBP (CCHC-type zinc finger nucleic acid binding protein)
- DDX10 (DEAD-box helicase 10)
- DDX21 (DExD-box helicase 21)
- DDX27 (DEAD-box helicase 27)
- DDX31 (DEAD-box helicase 31)
- DDX50 (DExD-box helicase 50)
- DDX51 (DEAD-box helicase 51)
- DDX54 (DEAD-box helicase 54)
- DDX56 (DEAD-box helicase 56)
- DHX30 (DExH-box helicase 30)
- DKC1 (dyskerin pseudouridine synthase 1)
- FTSJ3 (FtsJ RNA 2'-O-methyltransferase 3)
- GLYR1 (glyoxylate reductase 1 homolog)
- GNL2 (G protein nucleolar 2)
- GPATCH4 (G-patch domain containing 4 (gene/pseudogene))
- GTPBP4 (GTP binding protein 4)
- H1-1 (H1.1 linker histone, cluster member)
- H1-4 (H1.4 linker histone, cluster member)
- H2AC11 (H2A clustered histone 11)
- H2AC21 (H2A clustered histone 21)
- H2BC18 (H2B clustered histone 18)
- IMP4 (IMP U3 small nucleolar ribonucleoprotein 4)
- KNOP1 (lysine rich nucleolar protein 1)
- MACROH2A2 (macroH2A.2 histone)
- MAK16 (MAK16 homolog)
- MYBBP1A (MYB binding protein 1a)
- NIFK (nucleolar protein interacting with the FHA domain of MKI67)
- NOC2L (NOC2 like nucleolar associated transcriptional repressor)
- NOC3L (NOC3 like DNA replication regulator)
- NOL12 (nucleolar protein 12)
- NOP10 (NOP10 ribonucleoprotein)
- NOP2 (NOP2 nucleolar protein)
- NOP53 (NOP53 ribosome biogenesis factor)
- NPM1 (nucleophosmin 1)
- NSA2 (NSA2 ribosome biogenesis factor)
- NVL (nuclear VCP like)
- PAK1IP1 (PAK1 interacting protein 1)
- PDGFB (platelet derived growth factor subunit B)
- PPAN-P2RY11 (PPAN-P2RY11 readthrough)
- PRDM5 (PR/SET domain 5)
- PRKRA (protein activator of interferon induced protein kinase EIF2AK2)
- PRP4K (pre-mRNA processing factor kinase PRP4K)
- PRR11 (proline rich 11)
- PUM3 (pumilio RNA binding family member 3)
- RBM28 (RNA binding motif protein 28)
- RBM4 (RNA binding motif protein 4)
- REXO4 (RNA exonuclease 4)
- RPF2 (ribosome production factor 2 homolog)
- RPL10A (ribosomal protein L10a)
- RPL13 (ribosomal protein L13)
- RPL13A (ribosomal protein L13a)
- RPL14 (ribosomal protein L14)
- RPL15 (ribosomal protein L15)
- RPL18 (ribosomal protein L18)
- RPL18A (ribosomal protein L18a)
- RPL26L1 (ribosomal protein L26 like 1)
- RPL28 (ribosomal protein L28)
- RPL3 (ribosomal protein L3)
- RPL30 (ribosomal protein L30)
- RPL32 (ribosomal protein L32)
- RPL35A (ribosomal protein L35a)
- RPL36AL (ribosomal protein L36a like)
- RPL37A (ribosomal protein L37a)
- RPL5 (ribosomal protein L5)
- RPL6 (ribosomal protein L6)
- RPL7A (ribosomal protein L7a)
- RPL7L1 (ribosomal protein L7 like 1)
- RPL8 (ribosomal protein L8)
- RPLP0 (ribosomal protein lateral stalk subunit P0)
- RPLP2 (ribosomal protein lateral stalk subunit P2)
- RPS13 (ribosomal protein S13)
- RPS3A (ribosomal protein S3A)
- RPS8 (ribosomal protein S8)
- RRP8 (ribosomal RNA processing 8)
- RRS1 (regulator of ribosome synthesis 1)
- RSBN1 (round spermatid basic protein 1)
- RSBN1L (round spermatid basic protein 1 like)
- SDAD1 (SDA1 domain containing 1)
- SPTY2D1 (SPT2 chromatin protein domain containing 1)
- SRP68 (signal recognition particle 68)
- SRRM1 (serine and arginine repetitive matrix 1)
- STAU1 (staufen double-stranded RNA binding protein 1)
- TAF1A (TATA-box binding protein associated factor, RNA polymerase I subunit A)
- TAF1C (TATA-box binding protein associated factor, RNA polymerase I subunit C)
- TAF1D (TATA-box binding protein associated factor, RNA polymerase I subunit D)
- TTF1 (transcription termination factor 1)
- URB1 (URB1 ribosome biogenesis factor)
- URB2 (URB2 ribosome biogenesis homolog)
- WDR46 (WD repeat domain 46)
- ZBTB48 (zinc finger and BTB domain containing 48)
- ZC3H3 (zinc finger CCCH-type containing 3)
- ZC3HAV1 (zinc finger CCCH-type containing, antiviral 1)
- ZFP62 (ZFP62 zinc finger protein)
- ZNF2 (zinc finger protein 2)
- ZNF48 (zinc finger protein 48)
- ZNF512 (zinc finger protein 512)
- ZNF692 (zinc finger protein 692)
- ZNF768 (zinc finger protein 768)
- ZNF777 (zinc finger protein 777)
- ZSCAN25 (zinc finger and SCAN domain containing 25)
